Organism: Homo sapiens
Source: ChEA3 tissue library, upper GI
Content: genes co-expressed with the factor in samples of this tissue

Co-expressed genes (300):
RPS23P7, HSPD1P1, RP4-612B15.2, TMEM52, LAG3, S100A1, RPL10AP1, EMBP1, ACSS3, CCDC85A, ANAPC10P1, SNX12, SERBP1P1, PPP1R14BP3, RPL11P5, NIP7, CTD-2063L20.1, NAPSA, TWNK, RP11-259P15.1, RP11-417J1.3, TBKBP1, HMGN2P15, ZNF212, RHEBL1,
PRSS37, RP11-299J3.6, CD276, NOB1, ZNF416, MAPKAP1, AC004938.5, OVOS2P, MRPS26, RGS19, DDX53, NUAK2, TMEM185B, CTB-159G17.3, UFSP1, MRPL37, NFKBIB, GGN, CD2BP2, RPL23AP91, RP11-796G6.1, POTEF, GATD3, RP11-142L4.3, COP1P1,
RPL12P24, KCTD9P5, MYO5BP3, KLF3P1, GAPDHP44, RAC1P4, RP11-351E7.2, PPIAP6, ZNF90P3, EFEMP1, RP11-1109M24.14, EEF1A1P16, RP11-463J7.3, CPNE7, RP11-582E3.4, P2RX2, OLR1, VAX2, UHRF1, PRNP, NACAP7, PAIP1P1, GJA3, RPL8, OTX1,
PAX7, NECAB2, BIRC7, HMGA1P3, PHGDH, SLC9A3P2, MTAP, RP11-158M2.6, NEK2P4, ZNF784, RP11-244F12.1, RP13-672B3.2, AL021546.6, FTH1P20, SLC4A1APP2, RP11-326C3.16, RP11-146E13.5, HOXD11, RP11-467J12.3, HOXC10, TEX19, HOXD13, CCT6A, SMIM11, APCDD1L,
HNRNPA3P12, SSU72L2, HMX1, RP11-989E6.13, TIGD3, ACTG1P15, CCDC187, ADORA2B, BRME1, DOK1, KRT8P7, RPL4P1, FOXE1, SH2D2A, GAPDHP69, RP1-228P16.7, AC010150.1, PSPH, SSU72L5, ESPNL, TSR1, MTCYBP3, XRCC6P2, RPL7AP65, RPS24P8,
GOLGA6L1, ANLN, ANXA2P1, SSTR5, ULBP3, PLEKHA8P1, CAV1, YWHAG, TLX1, VN1R80P, YWHAZP2, KRT8P14, HSPD1, HSPD1P5, RPSAP53, IQCJ-SCHIP1, ALX4, SCDP1, CHCHD2P8, RPS24P13, SNRPFP1, CCT5P2, GAPDHP38, RP11-447H19.1, NIPSNAP2,
SCD, KRT9, YBX1P2, SLC7A5, DUSP5P1, HOXC9, ACTBP1, PFN1, PYGL, PSPHP1, TSSK6, CCT5, OR10AA1P, RP11-262H14.5, COL17A1, ZSWIM5P2, RP5-961K14.1, RP11-630I5.1, KRT8P13, EGFR, TAF2, NPM1P32, PPT1, FIBCD1, SLC16A1,
CTC-308K20.3, XRCC6P5, CTD-2270N23.1, KRT8P18, OXCT2, SLC25A5P5, HMGA1P1, RP11-571M6.15, HOXD12, YWHAZP4, PSME2P2, TCEA1, SLC3A2, HNRNPA1P8, RP11-360D2.2, KLK14, SRSF9, MSN, C1QL4, LHX3, CTD-2033A16.2, SETP14, RP11-815J4.7, EIF5A, AC097711.1,
KRT8P48, ACTBP2, PLK1, SLC1A5, GREP1, RP11-578F21.1, GEMIN8P4, KIF7, B4GALT2, RP11-540B6.2, RPL7AP58, NUCLEOLIN, RP11-61N20.3, UBQLN4P1, HNRNPA3P10, TMEM42, EMX1, WNT7B, ANXA2P3, FAM53A, RANP6, RP11-5P18.10, ERH, GAPDHP65, AADACP1,
XRCC6, ABHD17AP4, CDH3, SPANXC, LIAT1, ALG1L6P, APEX1, HIGD1B, WDR75, BCAP31, MYBL2, EIF4A1P7, ACTG1P11, ACTG1P2, CLBA1, GAPDHP58, MCM7, SRP9P1, SNX5P1, VSTM5, FOXM1, RP3-323B6.1, PKMP5, HOXD9, EEF1A1P26,
EIF5AP4, RP11-500M8.7, PPIAP9, ATG16L1, HNRNPA1P26, PKM, CHCHD2P2, CDC25B, SUMF2, EN1, CHCHD2, ARTN, VOPP1, CRYBB2, ACTL8, RHBDD2, EIF4A1P10, HOXC13, GART, H2BC15, ABRAXAS2, CPA5, SLC10A3, MTX1LP, PRSS23,
RP11-603B24.2, RPSAP76, FSCN1, SAPCD2, UCN2, PUF60, THOC3, RP4-734P14.4, RANP1, PHB1P21, KRT74, HSPE1P3, GPR39, NPM1P13, PSAT1, IVD, RP11-69M1.3, AC092798.2, HNRNPA1P44, OSER1, AHCY, RP4-641G12.4, HNRNPKP1, POTEKP, LY6E

Transcription factor: SIX1 (SIX homeobox 1)
